GO term: bacterial-type flagellum-dependent cell motility
Species: Escherichia coli K-12
Database: Gene Ontology annotations
Description: Cell motility due to the motion of one or more bacterial-type flagella. A bacterial-type flagellum is a motor complex composed of an extracellular helical protein filament coupled to a rotary motor embedded in the cell envelope.
Identifier: GO:0071973
Synonyms: flagellin-based flagellar cell motility
Parent terms: is a archaeal or bacterial-type flagellum-dependent cell motility
Child terms with annotated genes: bacterial-type flagellum-dependent swimming motility (4); bacterial-type flagellum-dependent swarming motility (24)
Aspect: biological process
Evidence codes: EXP inferred from experiment; IBA biological aspect of ancestor; IEA electronic annotation; IMP mutant phenotype; NAS non-traceable author statement; TAS traceable author statement

Genes annotated directly (35):
- AllF: acts upstream of or within, IMP PMID:17122336
- flgA (flagellar basal body P-ring formation protein FlgA): acts upstream of or within, IMP PMID:25816013 | involved in, IBA
- flgB (flagellar basal-body rod protein FlgB): involved in, NAS PMID:29235079; IEA
- flgC (flagellar basal-body rod protein FlgC): involved in, NAS PMID:29235079; IEA
- flgF (flagellar basal-body rod protein FlgF): acts upstream of or within, IMP PMID:25816013 | involved in, NAS PMID:29235079
- flgG (flagellar basal-body rod protein FlgG): acts upstream of or within, IMP PMID:25816013 | involved in, NAS PMID:29235079; IEA
- flgI (flagellar P-ring protein): acts upstream of or within, IMP PMID:25816013; IMP PMID:3549690 | involved in, IEA; IBA
- flgJ (putative peptidoglycan hydrolase FlgJ): acts upstream of or within, IMP PMID:25816013 | involved in, IBA
- flgL (flagellar hook-filament junction protein 2): involved in, IEA; IBA
- flhA (flagellar biosynthesis protein FlhA): involved in, NAS PMID:31337100
- flhB (flagellar biosynthesis protein FlhB): involved in, NAS PMID:31337100
- fliA (RNA polymerase sigma factor FliA): involved in, NAS PMID:28666008
- fliC (flagellar filament structural protein): involved in, IBA
- fliD (flagellar filament capping protein): acts upstream of or within, IMP PMID:25350000 | involved in, IBA
- fliE (flagellar protein FliE): involved in, NAS PMID:29235079; IEA
- fliF (flagellar basal-body MS-ring and collar protein): acts upstream of or within, TAS PMID:12500982 | involved in, IEA
- fliG (flagellar motor switch protein FliG): acts upstream of or within, IMP PMID:8550421 | involved in, IEA; IBA
- fliH (flagellar biosynthesis protein FliH): involved in, NAS PMID:31337100; IEA
- fliI (flagellar export ATPase FliI): involved in, NAS PMID:31337100; IEA
- fliJ (flagellar biosynthesis protein FliJ): involved in, NAS PMID:31337100; IEA
- fliK (flagellar hook-length control protein): acts upstream of or within, IMP PMID:8631687 | involved in, IBA
- fliO (flagellar biosynthesis protein FliO): involved in, NAS PMID:31337100
- fliP (flagellar biosynthesis protein FliP): involved in, NAS PMID:31337100
- fliQ (flagellar biosynthesis protein FliQ): involved in, NAS PMID:31337100
- fliR (flagellar biosynthesis protein FliR): involved in, NAS PMID:31337100
- fliS (flagellar biosynthesis protein FliS): acts upstream of or within, IMP PMID:25350000 | involved in, IBA
- fliT (flagellar biosynthesis protein FliT): acts upstream of or within, IMP PMID:1527488
- motA (motility protein A): acts upstream of or within, IMP PMID:2828314; IMP PMID:2849208 | involved in, NAS PMID:26056313
- motB (motility protein B): acts upstream of or within, IMP PMID:6374467 | involved in, NAS PMID:26056313
- rpoA (RNA polymerase subunit alpha): involved in, NAS PMID:28666008
- rpoB (RNA polymerase subunit beta): involved in, NAS PMID:28666008
- rpoC (RNA polymerase subunit beta'): involved in, NAS PMID:28666008
- rpoZ (RNA polymerase subunit omega): involved in, NAS PMID:28666008
- uspE (universal stress protein E): acts upstream of or within, IMP PMID:16159758
- ycgR (flagellar brake protein YcgR): acts upstream of or within, IMP PMID:11031114; EXP PMID:17941710 | involved in, IEA

Genes annotated directly: involved in, IEA (4):
fliN, fliL, fliM, flgH

Complexes and other annotated entities (4):
- Flagellar export complex: involved in, NAS PMID:31337100
- DNA-directed RNA polymerase holoenzyme complex, SigmaF variant: involved in, NAS PMID:28666008
- Flagellar motor stator complex: involved in, NAS PMID:26056313
- Flagellar basal-body rod complex: involved in, NAS PMID:29235079

Further genes annotated to more specific terms (17):
cheY cheZ flgE pgrR preA ybiA ycdX ycdY yciG ydcZ ydgA yehP yfgJ yfiR ymfA yneE yqaA
